Organism: Homo sapiens
Source: Harmonizome dataset HPO Gene-Disease Associations
Set type: phenotype
Association: gene-phenotype associations by mapping disease genes to disease phenotypes
Measurement: association by data aggregation

Genes (16):
- ACVRL1 (activin A receptor like type 1)
- AKT1 (AKT serine/threonine kinase 1)
- ENG (endoglin)
- FGFR2 (fibroblast growth factor receptor 2)
- FGFR3 (fibroblast growth factor receptor 3)
- GDF2 (growth differentiation factor 2)
- IDH1 (isocitrate dehydrogenase (NADP(+)) 1)
- IDH2 (isocitrate dehydrogenase (NADP(+)) 2)
- PIK3CA (phosphatidylinositol-4,5-bisphosphate 3-kinase catalytic subunit alpha)
- PTEN (phosphatase and tensin homolog)
- PTH1R (parathyroid hormone 1 receptor)
- SLC26A2 (solute carrier family 26 member 2)
- SMAD4 (SMAD family member 4)
- TSC1 (TSC complex subunit 1)
- TSC2 (TSC complex subunit 2)
- VHL (von Hippel-Lindau tumor suppressor)

Gene list: visceral angiomatosis
Link: http://compbio.charite.de/hpoweb/showterm?id=HP:0100761
